INSR (insulin receptor)
Homo sapiens, KEA3, The Kinase Library library

Content: substrates predicted from peptide-array kinase motifs

Predicted substrates (72):
- ABCC2 (ATP binding cassette subfamily C member 2)
- ACLY (ATP citrate lyase)
- ADD2 (adducin 2)
- AP2B1 (adaptor related protein complex 2 subunit beta 1)
- ARHGAP35 (Rho GTPase activating protein 35)
- AXL (AXL receptor tyrosine kinase)
- CD22 (CD22 molecule)
- CD28 (CD28 molecule)
- CD300LB (CD300 molecule like family member b)
- CDC37 (cell division cycle 37, HSP90 cochaperone)
- DCTN4 (dynactin subunit 4)
- DDR2 (discoidin domain receptor tyrosine kinase 2)
- DDX41 (DEAD-box helicase 41)
- EIF1 (eukaryotic translation initiation factor 1)
- EIF1B (eukaryotic translation initiation factor 1B)
- EIF3I (eukaryotic translation initiation factor 3 subunit I)
- EPHA7 (EPH receptor A7)
- ERBB4 (erb-b2 receptor tyrosine kinase 4)
- ERBIN (erbb2 interacting protein)
- ETV6 (ETS variant transcription factor 6)
- FGFR1 (fibroblast growth factor receptor 1)
- GAPDH (glyceraldehyde-3-phosphate dehydrogenase)
- GBE1 (1,4-alpha-glucan branching enzyme 1)
- GRAMD4 (GRAM domain containing 4)
- GTF2F2 (general transcription factor IIF subunit 2)
- GTF2I (general transcription factor IIi)
- IL7R (interleukin 7 receptor)
- IQSEC1 (IQ motif and Sec7 domain ArfGEF 1)
- IRS1 (insulin receptor substrate 1)
- IRS2 (insulin receptor substrate 2)
- IRS4 (insulin receptor substrate 4)
- KCNN1 (potassium calcium-activated channel subfamily N member 1)
- KIT (KIT proto-oncogene, receptor tyrosine kinase)
- LAMTOR1 (late endosomal/lysosomal adaptor, MAPK and MTOR activator 1)
- LPP (LIM domain containing preferred translocation partner in lipoma)
- LPXN (leupaxin)
- LRBA (LPS responsive beige-like anchor protein)
- LST1 (leukocyte specific transcript 1)
- MRPS27 (mitochondrial ribosomal protein S27)
- MYL12A (myosin light chain 12A)
- MYL12B (myosin light chain 12B)
- N4BP3 (NEDD4 binding protein 3)
- NAALADL2 (N-acetylated alpha-linked acidic dipeptidase like 2)
- NOX4 (NADPH oxidase 4)
- PARD3 (par-3 family cell polarity regulator)
- PDGFRA (platelet derived growth factor receptor alpha)
- PHLDB2 (pleckstrin homology like domain family B member 2)
- PLXNB1 (plexin B1)
- PSMB4 (proteasome 20S subunit beta 4)
- PTK2 (protein tyrosine kinase 2)
- PTPRA (protein tyrosine phosphatase receptor type A)
- RBM14 (RNA binding motif protein 14)
- RET (ret proto-oncogene)
- RIPK1 (receptor interacting serine/threonine kinase 1)
- ROS1 (ROS proto-oncogene 1, receptor tyrosine kinase)
- SEC14L2 (SEC14 like lipid binding 2)
- SEC14L3 (SEC14 like lipid binding 3)
- SIGLEC10 (sialic acid binding Ig like lectin 10)
- SLC12A4 (solute carrier family 12 member 4)
- SLC12A5 (solute carrier family 12 member 5)
- SYNCRIP (synaptotagmin binding cytoplasmic RNA interacting protein)
- TJP1 (tight junction protein 1)
- TLN1 (talin 1)
- TMC5 (transmembrane channel like 5)
- TRIM29 (tripartite motif containing 29)
- TRIOBP (TRIO and F-actin binding protein)
- TRPC6 (transient receptor potential cation channel subfamily C member 6)
- TUT7 (terminal uridylyl transferase 7)
- USP31 (ubiquitin specific peptidase 31)
- VAV1 (vav guanine nucleotide exchange factor 1)
- VSTM4 (V-set and transmembrane domain containing 4)
- ZFYVE16 (zinc finger FYVE-type containing 16)
